GO term: dolichyl pyrophosphate Glc2Man9GlcNAc2 alpha-1,2-glucosyltransferase activity
Species: Homo sapiens
Database: Gene Ontology annotations
Description: Catalysis of the addition of the third glucose residue to the lipid-linked oligosaccharide precursor for N-linked glycosylation; the transfer of glucose from dolichyl phosphate glucose (Dol-P-Glc) on to the lipid-linked oligosaccharide Glc(2)Man(9)GlcNAc(2)-PP-Dol.
Identifier: GO:0106073
Parent terms: is a dolichyl-phosphate-glucose-glycolipid alpha-glucosyltransferase activity
Aspect: molecular function
Evidence codes: IBA biological aspect of ancestor; IEA electronic annotation; IGI genetic interaction; ISS sequence or structural similarity

Genes annotated directly (2):
- ALG10 (ALG10 alpha-1,2-glucosyltransferase): enables, IEA; ISS; IBA
- ALG10B (ALG10 alpha-1,2-glucosyltransferase B): enables, IGI with UniProtKB:P50076 PMID:20950623; IEA; IBA
